Pseudomonas sp. HR199: curated Gene Ontology annotations
Source: UniProt-GOA
Evidence codes: IDA direct assay

eugenol catabolic process (biological process, GO:0042856)
- calB (Coniferyl aldehyde dehydrogenase): involved in, IDA PMID:12200281
- calA (Coniferyl-alcohol dehydrogenase): involved in, IDA PMID:12200281

coniferyl-alcohol dehydrogenase activity (molecular function, GO:0050268)
- calA: enables, IDA PMID:12200281

coniferyl-aldehyde dehydrogenase [NAD(P)+] activity (molecular function, GO:0050269)
- calB: enables, IDA PMID:12200281

vanillin dehydrogenase (NAD+) activity (molecular function, GO:0050608)
- vdh (Vanillin dehydrogenase): enables, IDA PMID:9098058
